PFOCR Pathways 2023
Organism: Homo sapiens
Source: Enrichr
Each entry lists genes read from a pathway figure of a published paper.

## PMC4038907 F4
Genes: SRC, EGF, SP1, CDK2, GRB2

## PMC4039567 F8
Genes: TLR2, MYD88, CCL12, CXCL2, CCL2, CXCL1, TLR4, CS

## PMC4040287 F4
Genes: ROCK1, HSF1, BDNF, RARB, ADAM10, SIRT1

## PMC4040351 F4
Genes: JAG1, GSK3B, PTEN, HES1, MTOR

## PMC4040907 F6
Genes: CEBPA, EGR1, EGR2, NAB2, IRF8, GATA2

## PMC4041457 F4
Genes: GEN1, SLX4, BLM, EME1, RMI1, MUS81, RTEL1

## PMC4041745 F4
Genes: TRPC6, CAT, TRPC3, BDKRB2, F2

## PMC6885086 F4
Genes: MAF, GSK3B, KEAP1, CUL3, SFN

## PMC4042299 F3
Genes: SOCS3, SOCS1, CDK6, WIF1, STAT3, CDK4, PIAS3

## PMC4043921 F4
Genes: PDCD10, SMURF1, MYH9, KRIT1, OSM, MTOR

## PMC4044302 F1
Genes: STAT3, FAS, TRH, UCP1, CYP7A1, FOXO3, MAFA, LDLR

## PMC4045235 F3
Genes: INSR, CUL7, IRS1, CCDC8, IGF1, OBSL1

## PMC4048575 F1
Genes: UVRAG, ATG3, ATG101, ATG10, ATG7, ATG5, ATG13, ATG12

## PMC3116122 F1
Genes: BAD, PTEN, PDK1, MTOR, EGFR, MDM2

## PMC4049898 F2
Genes: GSK3B, APC, FAT4, RAC1, PTK7

## PMC4049967 F1
Genes: IL17A, IL15, STAT3, IL17F, JAK3

## PMC4050178 F1
Genes: SSB, XRCC1, ATM, ATR, ATRIP

## PMC4050335 F3
Genes: REL, TRAF3, TRAF2, NFKB1, NFKB2

## PMC4050971 F3
Genes: ATF3, ZNF230, TRPC5, RASGRF2, IRF7, CP, SSTR4, NGF

## PMC4051169 F8
Genes: SLK, WEE1, POLE, FZR1, APC, PTTG1, MYT1, CDC20

## PMC6834859 F1
Genes: SRC, PLP2, PDK1, MTOR, EGFR

## PMC3422784 F5
Genes: TPH2, AANAT, TPH1, NAT1, CYP2C19

## PMC7941705 F2
Genes: MMP13, MMP2, GC, MMP9, HIF1A

## PMC4052759 F1
Genes: KEAP1, ATG101, ULK1, ATG7, MTOR, ATG5, ATG13, ATG12

## PMC4053166 F1
Genes: HDAC6, TBK1, IRF3, BAX, RACK1

## PMC3864900 F6
Genes: TRAF6, BCL10, CD28, ITCH, MALT1

## PMC4053506 F8
Genes: SREBF1, SREBF2, LPL, HMGCR, CYP7A1, CD36

## PMC4054936 F2
Genes: PAK1, APC, HGF, RAC1, TIAM1

## PMC4055201 F8
Genes: MYD88, JUN, TRAF6, FOS, VCAM1

## PMC4056054 F1
Genes: IRF1, STAT1, STAT2, IFNG, FOS, GP2, MSC

## PMC4057789 F1
Genes: GSK3B, EPCAM, SOX2, APC, FHL2, MYC, NANOG

## PMC4057899 F8
Genes: IL1B, EGF, OXTR, OXT, EGFR

## PMC4058194 F6
Genes: STK11, ATM, TP53, TSC2, TSC1, MTOR, EGFR, MDM2

## PMC4058364 F7
Genes: ERBB4, RHEB, ERBB2, ERBB3, TSC2, RICTOR, PDK1, HRG

## PMC4059866 F4
Genes: TP73, ANKRD17, SUMO1, GTF2H1, TRP73, SMC1A

## PMC4059942 F1
Genes: NOTCH3, NOTCH4, NOTCH1, NOTCH2, ADAM17, ADAM10

## PMC4060077 F1
Genes: PGAM5, BAX, FADD, TNF, MLKL

## PMC4060203 F1
Genes: CYP17A1, HSD3B6, HSD3B3, HSD17B1, HSD3B1, HSD3B2, COMT, CYP19A1

## PMC4061164 F1
Genes: MMP2, STAT3, CDH1, HGF, MMP9, VCAM1, ICAM1

## PMC4061222 F1
Genes: WNT5A, SIAH2, ROR2, TLR4, ARF6

